Leukotriene biosynthesis (LT synth)
Therapeutic Target Database, literature-reported target

Synonyms: Leukotriene synthesis

Drugs by highest clinical status
Investigative: ASOBAMAST (modulator)
